Lymphoma_Sandeep04_43genes
Homo sapiens, GeneSigDB

Figure 3a. Average expression of each gene in the CD19+ and CD19? subpopulations isolated from the tumor-biopsy specimens for immune response 1

Tissue: Lymphoma
Study organism: Human
Platform: affy_U133A
Source paper: PMID 15548776, Figure3a1

Genes (31):
ACTN1, ATP8B2, BIN2, C1RL, CAVIN1, CD7, FLNA, FLT3LG, GALNT12, GNAQ, HCST, HOXB2, IL7R, INPP1, ITK, JAM3, LEF1, LGALS2, NFIC, RAB27A, RALGDS, SELENOW, SEMA4C, SKI, STAT4,
TBC1D4, TEAD1, TNFRSF1B, TNFRSF25, TNFSF12, TNFSF13B
